Organism: Homo sapiens
Source: DGIdb

Targets (5):
- FLT3 (fms related receptor tyrosine kinase 3): inhibitor; GuideToPharmacology
- JAK3 (Janus kinase 3): inhibitor; GuideToPharmacology
- KDR (kinase insert domain receptor): inhibitor; GuideToPharmacology
- SYK (spleen associated tyrosine kinase): inhibitor; GuideToPharmacology
- ZAP70 (zeta chain of T cell receptor associated protein kinase 70): inhibitor; GuideToPharmacology

Compound: MIVAVOTINIB
